Organism: Saccharomyces cerevisiae
Source: YeastEnrichr library GO Cellular Component 2018
Set type: genes annotated to a Gene Ontology cellular component

Genes (55):
ABP1 ABP140 ACT1 AIM21 AIM3 AIM7 AIP1 APP1 ARK1 ARP3 BBC1 BSP1 BZZ1 CAP1 CAP2 CHC1 COF1 CRN1 EDE1 END3 ENT3 ENT4 FKS1 GTS1 INP51
INP52 INP53 LAS17 LDB17 LSB1 LSB3 LSB5 MYO3 MYO5 PAN1 PIN3 PRK1 RGD1 RVS161 RVS167 SAC6 SCD5 SCP1 SLA1 SLA2 SRV2 SWF1 TDA2 TWF1 VPS1
VRP1 YAP1801 YAP1802 YPP1 YSC84

Gene set: actin cortical patch (GO:0030479)
